Organism: Mus musculus
Source: Enrichr library ENCODE Histone Modifications 2015
Set type: genes marked by a histone modification in a cell type, from ChIP-seq
Resource: http://genome.ucsc.edu/ENCODE/downloads.html

Genes (2000):
0610039K10Rik, 0610040F04Rik, 1110004F10Rik, 1110019D14Rik, 1110038B12Rik, 1110038F14Rik, 1700020N18Rik, 1700048O20Rik, 1700056E22Rik, 1700065D16Rik, 1700101I11Rik, 1700108J01Rik, 1700110K17Rik, 1700120C14Rik, 1700125G02Rik, 1810010H24Rik, 1810014B01Rik, 1810021B22Rik, 2010109A12Rik, 2210016L21Rik, 2310001K24Rik, 2310010J17Rik, 2310069G16Rik, 2410002F23Rik, 2410006H16Rik,
2500004C02Rik, 2510039O18Rik, 2610008E11Rik, 2610507I01Rik, 2810025M15Rik, 2900060B14Rik, 3110001I22RIK, 3110040N11Rik, 3830408C21Rik, 4632415L05Rik, 4632427E13Rik, 4732416N19Rik, 4732491K20Rik, 4921524J17Rik, 4930426L09Rik, 4930429F24Rik, 4930452A19Rik, 4930465K10Rik, 4930539J05Rik, 4930555B11Rik, 4931430N09Rik, 4933405D12Rik, 4933421O10Rik, 4933433G15Rik, 5430405H02Rik,
5730405O15Rik, 5730455P16Rik, 6230400D17Rik, 9130401M01Rik, 9230116N13Rik, 9330151L19Rik, 9430083A17Rik, 9530080O11Rik, A230056P14Rik, A330035P11Rik, A430033K04Rik, A630066F11Rik, A930007I19Rik, A930011G23Rik, AA388235, AA543186, Aacs, Aars1, Abcb10, Abcb7, Abhd11, Abhd16a, Abraxas1, Abt1, Acaa2,
Acad11, Acat1, Ackr1, Aco1, Acot12, Acot2, Acox1, Acp2, Acss2, Actr1b, Actr3b, Actr5, Actrt3, Acvr2b, Acyp2, Adat2, Adck1, Adcy5, Adcy8, Adgra1, Adi1, Adipor1, Adipor2, Adprm, Afap1l1,
Afg1l, Agbl3, Agfg1, Aggf1, Ago1, Agpat4, Agpat5, Agt, Ahcyl1, Ahdc1, Ahr, AI836003, Aimp1, Ak3, Akap8, Akirin2, Akr1e1, Aldh16a1, Aldh4a1, Aldh9a1, Alg1, Alg12, Alg14, Alg3, Alg9,
Alkbh1, Alkbh5, Amer1, Ammecr1, Amn1, Amt, Anapc4, Angpt1, Ankef1, Ankfy1, Ankrd39, Ankrd44, Anks1, Ankub1, Aox1, Ap1g1, Ap1g2, Ap1m1, Ap3d1, Ap3m1, Ap4e1, Apc, Apeh, Hap1, Apmap,
Apoo-ps, Appbp2, Aqp6, Arcn1, Arf2, Arf3, Arf4, Arfip1, Arhgap35, Arid3a, Arid4b, Arl6, Arl6ip4, Armc1, Armc6, Armcx4, Armh3, Arpc4, Arpin, Arsg, Asah1, Asap2, Ascc3, Asic1, Asns,
Aste1, Atcay, Atf6, Atf7, Atf7ip, Atg16l2, Atg3, Atg4c, Atg7, Atg9a, Atosa, Atox1, Atp11c, Atp13a1, Atp1b1, Atp5mc3, Atp5me, Atp5mj, Atp5mk, Atp6v0b, Atp6v1h, Atp7a, Atp8a2, Atxn10, Atxn7l2,
AU019823, AU040320, Avl9, AY074887, B230119M05Rik, B230319C09Rik, B3galt4, B930059L03Rik, Babam2, Bad, Bag2, Bbs1, Bbs2, Bbs4, Bbs7, BC002163, BC003331, BC005561, BC005764, BC020402, BC023829, BC026590, BC027231, BC029722, BC031181,
BC053749, Bcat2, Bccip, Bckdha, Bckdk, Bco2, Bcr, Bdp1, Bkgd, Blcap, Blmh, Bloc1s4, Bltp3a, Bmerb1, Bmf, Bmpr1a, Bmyc, Bod1l, Bpgm, Brd7, Brd9, Brf1, Brpf3, Bscl2, Btbd10,
Btbd2, Btbd8, Bub3, Bysl, C030037D09Rik, C1qtnf12, C1qtnf4, C2cd5, C87436, Ca11, Ca2, Ca9, Cab39, Cabyr, Cacnb4, Cactin, Cadps, Calb2, Calm1, Caln1, Camk1, Camta2, Capn1, Capn7, Capns1,
Carf, Cavin3, Cbln1os, Cbx1, Cbx5, Cbx8, Ccdc117, Ccdc126, Ccdc134, Ccdc166, Ccdc174, Ccdc51, Ccdc66, Ccdc88a, Ccdc97, Ccnt1, Ccp110, Cct8, Ccz1, Cdan1, Cdc123, Cdc37, Cdca4, Cdh2, Cdk20,
Cdk4, Cdkal1, Cdkl1, Cdkl2, Cdkl5, Cdkn1b, Cdnf, Cdyl2, Cebpz, Cebpzos, Cemip, Cemip2, Cenpo, Cenpv, Cep15, Cep162, Cep20, Cep41, Cep57l1, Cep70, Cep97, Cerk, Cetn3, Cfap96, Cflar,
Chaserr, Chchd3, Chd1l, Chd2, Chfr, Chmp7, Chrac1, Chst1, Chsy1, Chtf8, Churc1, Cipc, Cirbp, Cisd1, Cisd2, Clasp1, Clcn6, Cldn34c1, Clgn, Clhc1, Clip1, Clip3, Clk4, Clock, Clpx,
Cmtm4, Cmtm6, Cnbd2, Cnksr2, Cnnm2, Cnot4, Cnot8, Cnpy2, Cnpy4, Cnst, Cntn1, Cntn6, Coasy, Cog3, Commd1, Commd2, Commd4, Commd6, Copa, Cope, Copg2, Cops2, Coq3, Coq4, Coq5,
Coq7, Cox11, Cox15, Cox16, Cox19, Cox6b1, Cpeb3, Cpped1, Cpsf2, Cr1l, Crat, Crebl2, Crim1, Crk, Crlf3, Crls1, Crtc1, Crybb1, Cs, Cse1l, Csmd3, Csnk1a1, Cstf2, Ctc1, Ctcf,
Ctdsp2, Cttn, Cuedc1, Cul2, Cwc22, Cwc27, Cwf19l1, Cwf19l2, Cxxc1, Cxxc5, Cyb561d1, Cyb5b, Cyb5d2, Cyb5r4, Cyp20a1, Cyp4x1, Cyp51, Cyren, Cyrib, D330023K18Rik, D630045J12Rik, Dag1, Daglb, Dars2, Dbndd1,
Dclk2, Dclre1a, Dcph1, Dcps, Dctn1, Dctn5, Dcun1d1, Dcun1d2, Ddit4, Ddt, Ddx1, Ddx19a, Ddx31, Ddx3y, Ddx50, Dedd, Dennd10, Dennd4a, Dennd4c, Denr, Deptor, Derl2, Dexi, Dgcr8, Dgka,
Dgkb, Dglucy, Dhcr7, Dhfr, Dhodh, Dhps, Dhrs11, Dhrs13, Dhx30, Dhx34, Dhx38, Dhx9, Dis3l2, Dixdc1, Dlat, Dmac2, Dmac2l, Dmap1, Dnaaf10, Dnaja2, Dnajb14, Dnajb4, Dnajb6, Dnajc1, Dnajc10,
Dnajc17, Dnajc18, Dnajc2, Dnajc28, Dnajc6, Dnttip1, Dnttip2, Dot1l, Dph6, Dpm1, Dpm2, Dpp8, Dpp9, Dpy19l1, Dscam, Dstn, Dtx4, Dus2, Dusp19, Dusp22, Dusp3, Dvl2, Dxo, Dxz4, Dym,
Dync1li1, Dync1li2, Dyrk2, Dzip1l, E2f6, E430016F16Rik, Ebag9, Echdc1, Echdc3, Edc3, Edc4, Eed, Eef1akmt1, Eef1akmt2, Eef1b2, Eef1d, Eeig1, Efcab12, Efhd2, Eftud2, Ehbp1, Eid2, Eif1ad, Eif2d, Eif3f,
Eif3k, Eif4a2, Eif4enif1, Elapor2, Elf1, Elf3, Elp1, Elp6, Emc1, Emc9, Eme1, Eml1, Enah, Endod1, Enox2, Ensa, Entrep3, Eny2, Epb41l3, Epb41l4aos, Epha3, Ephx1, Erap1, Ercc6, Ergic2,
Erlec1, Errfi1, Exo1, Exoc4, Exoc6, Exosc8, Eya3, F8a, Fads6, Fahd1, Fam110d, Fam133b, Fam174c, Fam227a, Fam229b, Fam3a, Fam98b, Fan1, Fancc, Fancf, Far1, Farsb, Fbll1, Fbrsl1, Fbxl12,
Fbxl12os, Fbxl15, Fbxl3, Fbxl4, Fbxl9, Fbxo16, Fbxo21, Fbxo22, Fbxo25, Fbxo8, Fbxw11, Fbxw8, Fbxw9, Fgf1, Fgf22, Fhit, Fhl4, Ficd, Fig4, Fkbp3, Fktn, Flad1, Flcn, Flt3, Flt3l,
Fmnl2, Fmr1os, Fntb, Foxo4, Foxred1, Foxred2, Frmd5, Frmd6, Frs2, Fry, Fsd1, Fstl4, Fstl5, Fto, Fxr2, Fyco1, G6pdx, Gabarap, Gabarapl1, Gabbr2, Gabpb1, Gabpb2, Azin2, Galc, Galnt11,
Gan, Ganab, Gapdh, Gar1, Gatad1, Gbe1, Gbf1, Gbp7, Gcc2, Gclm, Gdap2, Gde1, Gdi1, Gdpd5, Gfod2, Ggcx, Ggnbp1, Ggnbp2, Ggps1, Ggt7, Ghr, Ginm1, Gjc3, Glcci1, Glg1,
Glmp, Glrx2, Gltp, Gm10549, Gm12359, Gm13629, Gm14169, Gm14634, Gm15471, Gm15612, Gm16062, Gm16576, Gm16897, Gm19710, Gm20257, Gm3230, Gm4285, Gm5086, Gm5113, Gm5148, Gm5464, Gm5577, Gm6936, Gm9054, Gm9895,
Gmds, Gmeb2, Gmppb, Gnai3, Gng11, Gng2, Gnmt, Gnptab, Gnptg, Golga3, Gosr1, Gpatch8, Gphr, Gpn3, Gpr108, Gpr27, Gpr68, Gprasp3, Gprc5c, Gps2, Gpt2, Gramd1b, Grb14, Grb7, Grk3,
Gstcd, Gsto2, Gstp1, Gtf2a1, Gtf2b, Gtf2h2, Gtf2h4, Gtf3c1, Gtf3c2, Gtf3c3, Gtf3c5, Gtf3c6, Gsr, H13, H1f5, H2ac15, H2ax, H2az2, H2bc4, H2bc8, H3c1, H3c13, H4c14, H4c8, Hacd2,
Haghl, Harbi1, Haus2, Hbegf, Hcfc1r1, Hdac8, Hddc3, Hdlbp, Heatr5b, Hebp1, Hectd1, Hemk1, Hexa, Hexim2, Hfm1, Hic2, Hif1an, Hilpda, Hint1, Hint2, Hint3, Hip1, Hivep1, Hk1os, Hmga1b,
Hnrnpab, Hnrnpd, Hnrnph2, Hnrnph3, Hp1bp3, Hps1, Hps5, Hsd17b10, Hspa4l, Hspbap1, Hspbp1, Htatsf1, Hus1, Hyal1, Hyal2, Hyi, Iah1, Iars2, Iba57, Ibtk, Ice2, Idh1, Idh2, Idh3b, Idh3g,
Idi1, Idnk, Ifitm7, Ift25, Ift46, Ift81, Ikzf5, Il10ra, Il16, Il17d, Il4i1b, Impdh1, Ing2, Ing3, Ing5, Ino80c, Ino80dos, Inpp5b, Inppl1, Insc, Insyn1, Invs, Ipo7, Iqch, Irak1bp1,
Irak4, Irf2bp1, Ism1, Isoc2b, Itfg1, Itfg2, Itga3, Itgav, Itgb7, Itm2b, Itpk1, Iws1, Jmjd1c, Jph4, Kank2, Kansl2, Kash5, Kat14, Kat5, Kat6a, Kbtbd12, Kcnj6, Kcnmb4, Kcnt1, Kctd21,
Kctd3, Kdm1a, Kdm5b, Kdm5c, Kidins220, Kif1a, Mpp1, Kif2a, Kif5b, Kif5c, Klf6, Klf8, Klhl20, Klhl32, Klhl36, Kmt2c, Knop1, Kpna1, Kpna3, Kpna4, Kpna6, Kpnb1, Kptn, Kras, Krt222,
Ksr2, Kti12, Ky, Lancl3, Larp6, Lca5, Lcn12, Lcn9, Ldhd, Dld, Lemd2, Leng1, Leng8, Leprot, Letm1, Lgalsl, Lgr5, Lipe, Lix1l, Lmbrd2, Lmtk2, Lonrf3, Lpcat1, Lrch1, Lrch2, Lrch3,
Lrfn3, Lrif1, Lrig1, Lrig2, Lrig3, Lrp10, Lrpap1, Lrpprc, Lrr1, Lrrc14, Lrrc27, Lrrc57, Lrrc8a, Lrrc8c, Lrrk2, Lrrtm2, Lrtm2, Lsamp, Lsg1, Lsm12, Lsm2, Lsm7, LTO1, Lynx1, Lyrm2,
Lyrm7, Lysmd3, Lyst, Lzts3, Mad2l2, Magee1, Magi2, Magi3, Magohb, Maip1, Maml1, Manea, Map2, Map3k3, Map7d2, Mapk1ip1l, Mapk8, Mapkapk5, Mapre2, Marchf7, Marchf8, Matk, Pcm1, Mblac1, Mcat,
Mcl1, Mcmbp, Mcrs1, Mcts1, Mdm4, Me3, Meak7, Med1, Med11, Med16, Med17, Med28, Med9, Megf10, Megf8, Mesd, Mettl15, Mettl18, Mettl26, Mff, Mfn2, Mfsd6, Mgat5, Mib1, Mier1,
Mier2, Mier3, Miga1, Minpp1, Mir100hg, Mir128-2, Mir150, Mir1893, Mir199b, Mir320, Mir484, Mir5100, Mir5122, Mir5132, Mir5133, Mir5135, Mix23, Mkks, Mkln1, Mlh3, Mllt11, Mlst8, Mmadhc, Mmd2, Mob1a,
Mob2, Mobp, Mocs3, Mon1b, Morn4, Mospd3, Mpped2, Mpv17l, Mpzl3, Mre11a, Mrgprf, Mrpl11, Mrpl12, Mrpl14, Mrpl15, Mrpl16, Mrpl27, Mrpl3, Mrpl30, Mrpl33, Mrpl35, Mrpl42, Mrpl43, Mrpl48, Mrpl57,
Mrpl58, Mrpl9, Mrps10, Mrps16, Mrps17, Mrps30, Mrps35, Mrps5, Mrps7, Mrrf, Mrtfb, Mms19, Msh2, Msra, Mag, Mtbp, Mtcl3, Mtcp1, Mtif2, Mtif3, Mtln, Mtmr4, Mtmr7, Mtmr9, Mtnap1,
Mtpap, Mtrf1, Mturn, Mtx3, Mxd1, Myadml2, Mycbpap, Myh9, Myo1e, Myo5a, Myo9a, Mysm1, Naa16, Naa20, Naa38, Nabp1, Naca, Nagk, Nap1l3, Napg, Naxe, Nbeal1, Nbn, Ncan, Ncbp1,
Nck1, Ncoa5, Ndc1, Ndfip1, Drg1, Ndst2, Ndufa10, Ndufa8, Ndufaf1, Ndufaf3, Ndufb10, Ndufb11, Ndufb3, Ndufb5, Ndufb7, Ndufb8, Ndufc1, Ndufs1, Ndufs2, Ndufs7, Nebl, Necap2, Nedd8, Nek4, Nek6,
Nek7, Nek9, Nelfa, Nemp2, Nfkbie, Ngly1, Nhej1, Nhlrc2, Nipal2, Nipal3, Nkain4, Nkapl, Nkiras2, Nkrf, Nkx2-2os, Nmd3, Nme6, Nmnat1, Nmnat2, Nmt2, Noazfp, Nol10, Nop53, Nop58, Npas4,
Npat, Nphp4, Nprl3, Nqo2, Nr1h2, Nr4a2, Nrbp1, Nrdc, Nrde2, Nrg2, Nrros, Nsg1, Nsmaf, Nsun2, Nsun3, Nsun6, Nt5c, Nt5c3b, Nt5e, Nt5m, Ntaq1, Nubp1, Nudcd1, Nudcd3, Nudt16,
Nudt18, Nudt5, Nudt8, Nudt9, Nup205, Nup210, Nup50, Nup62, Nup85, Nxf1, Oat, Ocln, Odf2l, Oga, Ogfod3, Olfm3, Or1aa2, Orai3, Orc6, Osbpl7, Osgep, Osgepl1, Otub1, Otud5, Otud7b,
Ovca2, Oxa1l, Oxct1, Oxld1, P4htm, Pacc1, Paics, Paip1, Pak1ip1, Pak2, Pam16, Pank4, Papola, Paqr4, Paqr9, Pard6b, Parg, Parp1, Parp2, Paxbp1, Pccb, Pcdhac2, Pcdhga6, Pcdhga7, Pcdhgb1,
Pcdhgb8, Pcgf1, Pcmt1, Pcmtd2, Pcnx2, Pcyt2, Pde12, Pde1c, Pde6d, Pdha1, Pdp2, Pdrg1, Peg13, Peli2, Pelp1, Pes1, Pex19, Pex26, Pex6, Pfdn2, Pgap6, Pgbd5, Pggt1b, Phactr4, Phaf1,
Phc1, Pheta1, Phf1, Phf14, Phf7, Phkb, Phlpp1, Phospho2, Phtf1, Phtf1os, Phyhip, Pi4kb, Pick1, Piga, Pigo, Pigp, Pigyl, Pih1d1, Pih1d2, Pik3cb, Pim1, Pim3, Pip4k2a, Pip4p1, Pipox,
Pkd2l2, Pkia, Pla2g4b, Plaa, Plcg1, Plekhf2, Plekhh1, Plekhm1, Plgrkt, Plin2, Plod2, Plpp6, Plpp7, Plscr3, Pmpca, Pmpcb, Pms1, Pnma8a, Pnrc2, Pofut1, Poglut1, Pola1, Poldip3, Pole4, Polg2,
Polr1g, Polr2e, Polr2i, Polr3b, Polr3f, Polr3gl, Pomgnt2, Pomk, Pomt2, Pop5, Pop7, Ppat, Ppcs, Ppil1, Ppme1, Ppp1r37, Ppp2r3a, Ppp2r3c, Ppp4r4, Ppp6r1, Prdx3, Prkar1a, Pkd2, Prkdc, Prkn,
Prox1, Prpf3, Prpf38b, Prpf39, Prpsap1, Prr13, Prr14, Prr14l, Prr16, Prrt3, Prxl2a, Pskh1, Psma4, Psmb1, Psmc5, Psmc6, Psmd1, Psmd12, Psmd4, Psmd5, Psmd6, Psmg1, Psmg2, Ptcd3, Tep1,
Ptges3l, Ptpn21, Ptpra, Ptpru, Pts, Pxmp4, Qrich1, R74862, RAB1, Rab10os, Rab11fip2, Rab11fip4os2, Rab18, Rab1b, Rab23, Rab24, Rab27a, Rab2a, Rab39b, Rab3gap2, Rab3ip, Rab4b, Rab5b, Rab9b, Rabep1,
Rabep2, Rabif, Rabl3, Rad23a, Rad9b, Rag1, Ralbp1, Ralgapa1, Ralgapb, Ralgps1, Raly, Ranbp2, Rasa2, Rasal1, Rasl11b, Rbak, Rbck1, Rbm10, Rbm15b, Rbm17, Rbm22, Rbm3os, Rbm48, Rbm8a, Rbsn,
Rc3h2, Rcbtb1, Rccd1, Rce1, Rchy1, Pan2, Reps1, Resf1, Rev1, Rexo4, Rfwd3, Rgs2, Rhob, Rictor, Rims1, Ring1, Rint1, Riok3, Ripk2, Ripply2, Rit1, Rmi1, Rmnd5b, Rnaseh2b, Rnf10,
Rnf113a1, Rnf138, Rnf141, Zfp36, Rnf144a, Rnf166, Rnf19b, Rnf34, Rnh1, Rnls, Robo1, Rom1, Rora, Rorc, Rp2, Rp9, Rpf1, Rph3a, Rpl10a, Rpl11, Rpl21, Rpl27a, Rpl28, Rpl32, Rpl35a, Rpl4,
Rpl7a, Rpn2, Rpp25l, Rps14, Rps23, Rps26, Rps27a, Rps27rt, Rps6ka5, Rps9, Rptor, Rraga, Rras2, Rrp1b, Rsad1, Rsrp1, Rtbdn, Rtel1, Rtl6, Rtn4ip1, Rttn, Rubcn, Rundc1, Rwdd2b, Rxrb,
S100a16, Saal1, Samd10, Sart3, Sbno1, Sbno2, Sc5d, Scaf8, Scamp2, Scamp4, Scamp5, Scd1, Scn1a, Scyl2, Sdc2, Sdf2, Sebox, Sec11a, Sec16a, Sec24a, Sec24b, Sec24c, Sec61g, Selenop, Selenow,
Sema6d, Senp1, Senp7, Senp8, Sephs2, Septin6, Serbp1, Setd6, Setmar, Sez6, Aig1, Wbp4, Sfpq, Sfswap, Sfxn4, Sfxn5, Sgip1, Sgk1, Sgms1, Sgms1os1, Sgpp2, Sgta, Sh3bgr, Sh3bgrl2, Sh3bp5,
Sh3tc1, Sh3tc2, Shc2, Shld1, Siah2, Sigmar1, Sike1, Skil, Skp1, Slc16a14, Slc16a6, Slc1a1, Slc1a6, Slc25a12, Slc25a14, Slc25a17, Slc25a27, Slc25a3, Slc25a32, Slc25a46, Slc25a53, Slc29a3, Slc2a8, Slc31a2, Slc35a2,
Slc35a4, Slc35b2, Slc35e2, Slc35e3, Slc35g1, Slc35g2, Slc38a1, Sat2, Slc38a9, Slc39a6, Slc41a1, Slc41a2, Slc4a1ap, Slc4a4, Slc7a14, Slc7a4, Slc7a8, Slc9a1, Slc9a8, Slc9d1, Slf1, Slitrk3, Sltm, Slu7, Slx4ip,
Smap2, Smarcad1, Smc2os, Smcr8, Smdt1, Smim13, Smim7, Smyd2, Smyd3, Snap47, Snapc1, Snapc2, Snapc3, Snapc5, Snapin, Sncb, Snhg12, Snhg15, Snhg3, Snhg4, Snhg7, Snhg8, Snord104, Snord49b, Snord55,
Snord58b, Snph, Snrnp200, Snrnp35, Snrnp48, Snrnp70, Snrpb2, Snrpe, Snu13, Snx15, Snx21, Snx27, Snx3, Snx4, Snx9, Socs4, Sod1, Sox12, Sox13, Spag1, Spart, Spata17, Spata2, Spata6l, Spata7,
Spcs1, Spin2c, Spin4, Sppl2a, Sprn, Spry1, Sptb, Sptlc2, Sptssa, Srp68, Srpk3, Srprb, Srsf1, Srsf3, Srxn1, Ss18, Ssbp1, Ssbp4, Ssh1, Ssh2, Ssh3, Ssr2, St7, Stamos, Stard5,
Stat2, Stk38, Stpg2, Strip1, Strip2, Strn, Stt3b, Stub1, Stx18, Stx8, Stxbp5, Sub1, Suclg1, Suds3, Sugp1, Sugp2, Sult1a1, Sult4a1, Supt7l, Surf1, Surf2, Suz12, Swsap1, Syn1, Syncrip,
Syndig1l, Syne4, Sypl1, Syt12, Tab1, Tacc3, Taco1, Tada2a, Taf11, Taf13, Taf5, Taf5l, Taf8, Taf9, Tagln3, Taok1, Tardbp, Tars3, Tatdn2, Tbc1d13, Tbc1d22b, Tbc1d22bos, Tbc1d30, Tbc1d4, Tbcb,
Tbcd, Tbce, Tbl1x, Tbl3, Tcaim, Tceal6, Tceal9, Tceanc2, Tcf12, Tcf25, Tcp1, Tcp11l2, Tcta, Tdrkh, Tefm, Tent4b, Terb1, Terf1, Tesk1, Tex2, Tfam, Tfb1m, Tfpt, Tgfbrap1, Tgm5,
Tgoln1, Thap3, Thap6, Thap7, Thoc6, Thtpa, Thumpd2, Tial1, Ticam1, Timm17b, Timm22, Timm29, Timm9, Tjp1, Tlcd4, Tlcd5, Tle2, Tm9sf4, Tmc3, Tmc7, Tmed4, Tmed7, Tmem106c, Tmem116, Tmem127,
Tmem128, Tmem130, Tmem14a, Tmem150a, Tmem161b, Tmem163, Tmem165, Tmem170, Tmem170b, Tmem18, Tmem185b, Tmem203, Tmem234, Tmem258, Tmem260, Tmem38b, Tmem39b, Tmem59l, Tmem62, Tmem63c, Tmem64, Tmem68, Tmem8b, Tmem9b, Tmub1,
Tmub2, Tmx1, Tnfaip3, Tnfsf9, Tnpo2, Tnrc6a, Tnrc6c, Toe1, Tom1, Tomm34, Tomm6, Top2b, Top3a, Tor1b, Tpcn1, Tpd52l2, Tpgs1, Tpgs2, Tpi1, Tpr, Tram1l1, Trappc2, Trappc4, Trappc6a, Trappc6b,
Trdmt1, Trex1, Trf, Trim11, Trim23, Trim26, Trim27, Trim28, Trim41, Trim9, Trio, Trit1, Trmo, Trmt10a, Trmt10b, Trmt11, Trmt2b, Trmt5, Trp53bp1, Trpc1, Tsc1, Tspan15, Tspan2, Tspan31, Tspan4,
Tstd2, Tstd3, Ttc32, Ttc38, Ttc39c, Ttc9, Ttll4, Ttll7, Tubb2a, Tvp23b, Twf1, Txn2, Txndc9, Txnrd2, Tyw5, Tzmp1, Uba2, Uba6, Ubap2, Ubc, Ube2a, Ube2d-ps, Ube2d3, Ube2e1, Ube2e3,
Ube2m, Ube2q2, Ube2r2, Ube3b, Ube3d, Ubfd1, Ubiad1, Ubl3, Ubqln2, Ubr5, Ubxn4, Ubxn8, Uchl3, Uckl1, Ucp2, Ugcg, Ulk2, Ulk3, Umps, Unc45a, Unc50, Unc79, Unk, Uqcc1, Uqcc2,
Uqcrfs1, Urgcp, Uros, Usf3, Usp1, Usp10, Usp15, Usp27x, Usp28, Usp31, Usp45, Usp46, Usp5, Utp3, Uxt, Vamp3, Vars1, Vasp, Vcf2, Vcpkmt, Vgll4, Vipr1, Vkorc1, Vldlr, Vma22,
Vopp1, Vps25, Vps28, Vps35l, Vps36, Vps37c, Vps4a, Vps51, Vps52, Vps54, Vrk3, Vti1a, Vti1b, Vwa7, Wac, Wasf2, Wbp1l, Wbp2, Wdfy3, Wdr12, Wdr4, Wdr44, Wdr6, Wdr7, Wdsub1,
Wdtc1, Wnk1, Xbp1, Xk, Xkr4, Xpa, Xpo1, Xpo5, Xpo6, Rad51, Yeats4, Yju2, Yju2b, Ythdc1, Ythdc2, Ythdf1, Ywhab, Ywhaq, Zbed3, Zbed5-ps, Zbtb14, Zbtb21, Zbtb26, Zbtb3, Zbtb33,
Zbtb39, Zbtb43, Zbtb45, Zc3h11a, Zc3h12b, Zc3h12c, Zcchc10, Zcchc14, Zcchc17, Zcchc3, Zdhhc1, Zdhhc4, Zdhhc7, Zfas1, Zfp105, Zfp106, Zfp108, Zfp114, Zfp12, Zfp13, Zfp133-ps, Zfp142, Zfp2, Zfp229, Zfp251,
Zfp280c, Zfp322a, Zfp334, Zfp335, Zfp354a, Zfp354c, Zfp383, Zfp389, Zfp410, Zfp414, Zfp418, Zfp446, Zfp451, Zfp457, Zfp467, Zfp473, Zfp507, Zfp51, Zfp52, Zfp523, Zfp553, Zfp563, Zfp598, Zfp60, Zfp605,
Zfp607b, Zfp61, Zfp619, Zfp62, Zfp64, Zfp644, Zfp652os, Zfp658, Zfp688, Zfp712, Zfp748, Zfp763, Zfp764l1, Zfp770, Zfp773, Zfp784, Zfp809, Zfp810, Zfp82, Zfp839, Zfp850, Zfp866, Zfp868, Zfp871, Zfp872,
Zfp873, Zfp938, Zfp940, Zfp946, Zfp961, Zfp963, Zfr2, Zfx, Zfyve19, Zfyve28, Zic3, Zkscan17, Zkscan6, Zkscan8, Zmpste24, Zmynd12, Znfx1, Znhit3, Znrf2, Zpbp2, Zscan26, Zswim9, Zwint

Gene list: H3K27ac cerebellum mm9
